Set: PMC4608010-srep15184-s2.xls-Yes 10Dpi Vs rest-PROBE YES1
Species: Homo sapiens
Database: Enrichr library Rummagene kinases
Study: PMC4608010
Set type: gene sets mined from supplementary tables of open-access papers
Resource: https://rummagene.com/

Genes (72):
- ARNT2 (aryl hydrocarbon receptor nuclear translocator 2)
- ASPH (aspartate beta-hydroxylase)
- ATP11B (ATPase phospholipid transporting 11B (putative))
- ATRN (attractin)
- ATXN10 (ataxin 10)
- B3GALNT1 (beta-1,3-N-acetylgalactosaminyltransferase 1 (Globoside blood group))
- BRD1 (bromodomain containing 1)
- CD40 (CD40 molecule)
- CERK (ceramide kinase)
- CHST15 (carbohydrate sulfotransferase 15)
- CLDN10 (claudin 10)
- DENND4A (DENN domain containing 4A)
- DNAJB9 (DnaJ heat shock protein family (Hsp40) member B9)
- EDRF1 (erythroid differentiation regulatory factor 1)
- EIF3A (eukaryotic translation initiation factor 3 subunit A)
- EPB41L3 (erythrocyte membrane protein band 4.1 like 3)
- FICD (FIC domain protein adenylyltransferase)
- FNDC3B (fibronectin type III domain containing 3B)
- FSTL1 (follistatin like 1)
- FYN (FYN proto-oncogene, Src family tyrosine kinase)
- GLRX (glutaredoxin)
- HOXB7 (homeobox B7)
- INSIG2 (insulin induced gene 2)
- KIAA0930 (KIAA0930)
- KLF7 (KLF transcription factor 7)
- LAMB1 (laminin subunit beta 1)
- LRRC42 (leucine rich repeat containing 42)
- LSS (lanosterol synthase)
- MCAM (melanoma cell adhesion molecule)
- MEGF9 (multiple EGF like domains 9)
- MFN1 (mitofusin 1)
- NAGA (alpha-N-acetylgalactosaminidase)
- NCAPH2 (non-SMC condensin II complex subunit H2)
- NEDD4 (NEDD4 E3 ubiquitin protein ligase)
- NEO1 (neogenin 1)
- NKTR (natural killer cell triggering receptor)
- P4HA1 (prolyl 4-hydroxylase subunit alpha 1)
- PACSIN2 (protein kinase C and casein kinase substrate in neurons 2)
- PDE4B (phosphodiesterase 4B)
- PDXK (pyridoxal kinase)
- PIK3CD (phosphatidylinositol-4,5-bisphosphate 3-kinase catalytic subunit delta)
- PTPRE (protein tyrosine phosphatase receptor type E)
- PYROXD1 (pyridine nucleotide-disulphide oxidoreductase domain 1)
- RAB11FIP2 (RAB11 family interacting protein 2)
- RASGRF1 (Ras protein specific guanine nucleotide releasing factor 1)
- RBM19 (RNA binding motif protein 19)
- RC3H2 (ring finger and CCCH-type domains 2)
- REEP3 (receptor accessory protein 3)
- RNF41 (ring finger protein 41)
- RRP7A (ribosomal RNA processing 7 homolog A)
- RRP7BP (ribosomal RNA processing 7 homolog B, pseudogene)
- SAP30L (SAP30 like)
- SBF1 (SET binding factor 1)
- SHANK2 (SH3 and multiple ankyrin repeat domains 2)
- SHOC2 (SHOC2 leucine rich repeat scaffold protein)
- SLC33A1 (solute carrier family 33 member 1)
- SPTBN1 (spectrin beta, non-erythrocytic 1)
- SQLE (squalene epoxidase)
- STX3 (syntaxin 3)
- STXBP1 (syntaxin binding protein 1)
- TGFBI (transforming growth factor beta induced)
- TPCN1 (two pore segment channel 1)
- TPCN2 (two pore segment channel 2)
- TRMT61A (tRNA methyltransferase 61A)
- TSC1 (TSC complex subunit 1)
- TST (thiosulfate sulfurtransferase)
- UAP1L1 (UDP-N-acetylglucosamine pyrophosphorylase 1 like 1)
- UTP20 (UTP20 small subunit processome component)
- WASF3 (WASP family member 3)
- WASHC4 (WASH complex subunit 4)
- WDR77 (WD repeat domain 77)
- ZNF804A (zinc finger protein 804A)
